Module: TBA (M26.0)
Species: Homo sapiens
Database: Blood transcription modules (Li and others, 2014)

Genes (30):
DDC, CDX1, EPS8L3, CDX2, TINAG, GIPC2, NR1I2, CDHR5, VIL1, HNF4A, CLRN3, FABP1, TRIM15, CDH17, CCL14-CCL15 /// CCL15, SLC39A5, USH1C, MYO1A, GPA33, MUC3B, PPP1R14D, IL22RA1, GUCY2C, LGALS4, LRRC19,
HNF4G, RNF128, A1CF, CRABP2, HMGCS2
